ETV6 (ETS variant transcription factor 6) (part 1 of 2)
Homo sapiens, UniBind robust binding sites

Method: ChIP-seq peaks with a well-placed motif match, within 1000 bases of a transcription start site; from most of the collection's experiments

Genes with a site, most supported first (5320):
FUCA1, SPRING1, RNFT2, POMP, ENSG00000289569, ENSG00000259003, ENSG00000259054, SUPT4H1, YES1, ENSG00000267265, ENSG00000226954, ADGB, ENSG00000228393, ENSG00000202360, EXOSC4, AC109322.1, ENSG00000290230, PGK1, ARHGAP4, AURKAIP1, RERE, ENSG00000232912, NECAP2, EIF4G3, LYPLA2,
SYF2, AL031432.4, ENSG00000289452, PIGV, TMEM222, MED18, TAF12, ENSG00000229388, SRSF4, EIF3I, TMEM234, MTMR9LP, LCK, AGO3, ADPRS, SF3A3, UTP11, MACF1, CAP1, EBNA1BP2, CFAP57, MIR6733, DYNLT4, BTBD19, ENSG00000290041,
KLHL27, KTI12, AL445685.1, ENSG00000285839, TM2D1, ZRANB2, ZRANB2-DT, ZZZ3, RPF1, DR1, ENSG00000223745, TMIGD3, ADORA3, CAPZA1, SEC22B, ENSG00000290121, OTUD7B, RPRD2, MCL1, LOC107985203, SETDB1, LYSMD1, ENSG00000163156, ENSG00000289935, DENND4B,
TPM3, PMVK, AL451085.1, LMNA, GPATCH4, BCAN-AS2, ETV3, PIGM, AL592295.4, AL592295.5, TMCO1, ENSG00000224358, TIPRL, BLZF1, NME7, KLHL20, ZBTB37, GAS5, SMG7, SMG7-AS1, IVNS1ABP, ENSG00000273004, RNPEP, PTPN7, ENSG00000288925,
SNRPE, RASSF5, NSL1, TATDN3, TAF1A, TAF1A-AS1, MIA3, LINC01132, RBM34, ENSG00000289114, DCLRE1C, MINDY3, PDSS1, SELENOOLP, ENSG00000279212, CCDC7, ENSG00000286409, HNRNPF, SNORD3J, DDX21, LOC124902444, PALD1, FAS, EXOC6, ENTPD1-AS1,
ZNF518A, AC021037.1, FBXW4, AC010789.2, NFKB2, ENSG00000166272, GSTO1, ITPRIP, SHOC2, BBIP1, IFITM2, ENSG00000288681, TSSC4, CARS1, AC108448.3, ZNF195, RHOG, TMEM41B, AMPD3, HPS5, GTF2H1, TSG101, ENSG00000289499, QSER1, TRIM44,
ENSG00000254427, DGKZ, SLC39A13, TIMM10, SELENOH, ENSG00000254732, CPSF7, SDHAF2, ENSG00000256591, INCENP, AP002793.1, COX8A, ENSG00000256100, OTUB1, FERMT3, BATF2, NEAT1, ENSG00000278050, ENSG00000278144, ENSG00000290026, FIBP, SART1, BANF1, EIF1AD, CTTN,
ENSG00000246889, PAAF1, COA4, ANKRD42, ANKRD42-DT, PICALM, ENSG00000254699, BIRC2, ENSG00000288833, DPAGT1, ARHGEF12, HSPA8, AP000926.2, FYRD1, ZNF384, ENSG00000289303, COPS7A, AC125494.3, ENSG00000288814, C12orf57, RNU7-1, U47924.2, C1RL, C1RL-AS1, ARHGDIB,
IPO8, AC012673.1, CPNE8, ENSG00000273015, CCNT1, DDX23, KMT2D, CSAD, ZNF740, NCKAP1L, DNAJC14, TMEM198B, ZC3H10, GIHCG, USP15, MIR6125, RASSF3, RASSF3-AS1, TMBIM4, ENSG00000228144, ENSG00000257818, ENSG00000257221, ARPC3, FBXW8, PRKAB1,
PRKAB1-AS1, GCN1, KMT5A, GTF2H3, EIF2B1, TPTE2-AS1, ALOX5AP, RUBCNL, ARL11, NDFIP2, NDFIP2-AS1, SPRY2, LAMP1, ADPRHL1, PNP, SUPT16H, LOC107984643, MRPL52, BAZ1A-AS1, ARF6, GCH1, ZNF410, UBR7, GON7, EMC7,
PGBD4, EMC4, NOP10, NUTM1, ENSG00000288808, ENSG00000251161, INO80, UBR1, CCNDBP1, AC068724.1, LOC124903478, MAPDA, LCMT2, SPPL2A, RSL24D1, TCF12, ENSG00000285253, TCF12-DT, AC018904.2, ADAM10, ENSG00000286897, GTF2A2, AC007950.2, USP3, RAB11A,
BBS4, HIGD2B, ARID3B, SNUPN, SKIC8, AC090607.5, TLNRD1, SNHG21, AC105339.6, BTBD1, MIR4515, DET1, ENSG00000173867, FANCI, NGRN, ENSG00000275674, UNC45A, VPS33B, VPS33B-DT, AC068831.6, ENSG00000284946, RHOT2, TBL3, ENSG00000277602, PRSS30P,
LINC00921, ENSG00000290183, TIGD7, ZNF75A, NAA60, ENSG00000263212, SLX4, REXO5, ERI2, APOBR, RABEP2, SPN, QPRT, CDIPT, CDIPTOSP, AC120114.2, ALDOA, AC093512.1, PPP4C, CD2BP2, ENSG00000260219, SRCAP, SRCAP-AS1, MIR762HG, ZNF668,
ZNF646, ENSG00000288801, ENSG00000260851, E2F4, ATP6V0D1, ATP6V0D1-DT, GFOD2, MON1B, ZC3H18, ENSG00000289151, RNF166, AC135782.3, VPS9D1, SMCR8, TOP3A, TEFM, PEX12, PIGW, MYO19, ENSG00000279119, NR1D1, LOC105371773, KRT10-AS1, VPS25, BECN1,
PSME3, MIR6781, GRN, SNF8, ENSG00000289021, MRPL27, EME1, SRSF1, ENSG00000266086, ENSG00000279069, MIR142, MIR4736, CYB561, STRADA, NOL11, GRB2, MFSD11, SRSF2, SEC14L1, SNHG20, SCARNA16, MIR6516, SEPTIN9, TMC6, PGS1,
SLC38A10, CCDC137, OXLD1, CYBC1, AC132938.6, MYL12A, AP005329.3, MYL12B, MYL12-AS1, RAB12, TRAPPC8, AC009831.1, ZNF397, INO80C, ENSG00000267140, ENSG00000289891, CIRBP, SIRT6, ANKRD24, ENSG00000283108, ENSG00000196605, ICAM1, MIR27A, MIR23A, MIR24-2,
ENSG00000266913, ADGRE3, ZNF333, AP1M1, AC020911.3, F2RL3, USE1, GDF15, ATP13A1, DPY19L3, DPY19L3-DT, ENSG00000288919, ZNF780A, AC005614.1, ENSG00000269749, TMEM91, B9D2, RPS19, ARHGEF1, ENSG00000213904, ERCC1, SLC1A5, AC008622.2, LOC124904731, CCDC9,
AC008532.1, ODAD1, BCAT2, JOSD2, ZNF528, ZNF528-AS1, ZNF524, FIZ1, EPN1, AC008735.2, ERVK3-1, SLC27A5, AC012313.9, ZBTB45, CHMP2A, EIPR1, TAF1B, HPCAL1, LOC101929691, NOL10, RN7SL832P, E2F6, SMC6, GEN1, STRN,
RMDN2, SRBD1, FBXO11, LOC100506235, ACTR2, ENSG00000273763, SPRED2, ARHGAP25, SNRNP27, TPRKB, SNRNP200, MITD1, MRPL30, IL18RAP, GCC2, TMEM87B, AC093675.1, CHCHD5, PSD4, DDX18, RALB, CLASP1, NIFK-AS1, NIFK, UGGT1,
ENSG00000289982, ORC4, MBD5, STAM2, AC079790.2, ITGAV, HIBCH, KCTD18, ORC2, ENSG00000183308, CFLAR, PIKFYVE, XRCC5, ARPC2, BCS1L, ZNF142, RNF25, STK36, TRIP12, FBXO36, CAB39, ATG16L1, ASB1, AC016999.1, FAM110A,
FKBP1A, ENSG00000274322, MIR6869, IDH3B, ENSG00000228293, UBOX5, FASTKD5, ITPA, ENSG00000289494, TRMT6, MCM8, ENSG00000286235, SLX4IP, KIF3B, ENSG00000287850, ASXL1, ENSG00000235214, EIF6, MANBAL, SNHG17, PPP1R16B, YWHAB, AL008725.1, DPM1, MOCS3,
RTF2, STX16, STX16-NPEPL1, LINC00659, OPRL1, RGS19, LTN1, CFAP298, CFAP298-TCP10L, AP001432.1, SLX9, LINC01547, LINC00334, MED15, YDJC, PPIL2, ENSG00000289564, PPM1F, ENSG00000224086, TOP3B, PRAME, PRAME-AS, THOC5, PISD, DEPDC5,
Z82244.1, EIF3D, CSF2RB, GGA1, RPS19BP1, MIR3667HG, TRNT1, LOC124906209, BHLHE40, THUMPD3, AC026191.1, MTMR14, TADA3, ARPC4, ARPC4-TTLL3, XPC, LSM3, EAF1, METTL6, RAB5A, EFHB, AZI2, ZCWPW2, ENSG00000283563, CNOT10,
VILL, C3orf86P, ENSG00000186448, ENSG00000233509, NBEAL2, KIF9, KLHL18, MIR5787, GLYCTK, SHQ1, PCNP, RPL32P3, TOPBP1, ENSG00000291042, CHST2, CCNL1, RNA5SP146, AC092944.1, TERC, Telomerase-vert, TTC14, TTC14-DT, ALG3, EEF1AKMT4, EEF1AKMT4-ECE2,
LOC124909475, ACAP2, ENSG00000260261, PCYT1A, RNF168, ENSG00000232065, NCBP2, NCBP2AS2, AC128709.1, TNIP2, SH3TC1, TMEM33, ENSG00000249771, EXOC1, UTP3, ANKRD17, ANKRD17-DT, HNRNPD, ENSG00000272677, UBE2D3, ENSG00000246560, GSTCD, INTS12, GAR1, GAR1-DT,
ELF2, ENSG00000249741, GUSBP5, FBXW7, MIR4453HG, MIR4453, TMEM154, ARFIP1, TIGD4, PPID, HPF1, CYP4V2, FLJ38576, ENSG00000188002, SDHAP3, MED10, ENSG00000287031, ZNF622, ENSG00000289112, RAI14, AC025754.1, NIPBL, NIPBL-DT, PRKAA1, ENSG00000288911,
RPL37, AC008875.3, ENSG00000286656, ENSG00000289206, ANXA2R, ANXA2R-AS1, SMIM15, ENSG00000251279, POC5, AC026726.1, RASA1, MEF2C, GIN1, PPIP5K2, C5orf63, ENSG00000279446, RAPGEF6, CDKL3, CYSTM1, WDR55, HARS2, HARS1, DIAPH1, ENSG00000228737, ENSG00000289478,
DELE1, FBXO38, ENSG00000247199, GRPEL2, ENSG00000285736, RPS14, UBLCP1, ENSG00000288764, LINC01366, ENSG00000288737, TSPAN17, RGS14, ZFP62, LINC01962, ENSG00000250222, TRIM41, MIR4638, SERPINB1, RIPK1, ENSG00000272277, ABT1, H2BC12, AL358933.1, ZSCAN16-AS1, ZSCAN9,
ZSCAN12, PPP1R11, LINC02569, PPP1R18, HCG20, APOM, BAG6, CLIC1, SKIC2, NELFE, ENSG00000225914, B3GALT4, HMGA1, C6orf89, ZFAND3, CCND3, PEX6, CUL7, MAD2L1BP, CENPQ, MMUT, DST, BEND6, EEF1A1, ENSG00000229862,
SNX14, MAP3K7, CEP85L, HDDC2, ECHDC1, TBPL1, LOC128092253, MTFR2, ENSG00000286646, VTA1, NMBR, AL138916.2, STXBP5-AS1, DCPH1, RMND1, MTRF1L, AL627422.2, FAM120B, PDCD2, INTS1, ETV1, KBTBD2, DDX56, PURB, AC004854.2,
RABGEF1, AC027644.3, TMEM248, NSUN5, TMEM243, MTERF1, LOC112267986, CCZ1P1, ENSG00000284707, ZNF394, ZKSCAN5, TRAPPC14, TSC22D4, GNB2, DNAJC2, PSMC2, PIK3CG, DNAJB9, THAP5, TNPO3, TPI1P2, CYREN, AC083862.3, MTPN, LUC7L2,
SSBP1, WEE2-AS1, ZNF398, ZNF425, RN7SL521P, LINC01003, TNKS, MTMR9, AF131216.4, CCAR2, TNFRSF10B, TNFRSF10B-AS1, TRIM35, PTK2B, LOC107986935, LEPROTL1, ENSG00000289334, UBXN8, IKBKB, IKBKB-DT, FNTA, RNU6ATAC32P, VCPIP1, C8orf44-SGK3, PEX2,
ENSG00000288756, CA13, ENSG00000258256, RMDN1, OSGIN2, YWHAZ, KLF10, ENSG00000253669, SLC25A32, DCAF13, EIF3H, UTP23, NDUFB9, TATDN1, CYRIB, PTP4A3, MINCR, DOCK8, AL158832.1, NFIB, DCAF12, NUDT2, KIF24, EXOSC3, IDNK,
QNG1, SYK, IPPK, ENSG00000289031, MIR3960, MIR2861, URM1, TTF1, RNU6ATAC, DNLZ, NOTCH1, TOR4A, PNPLA4, ENSG00000285679, AP1S2, EIF2S3, MED14, ENSG00000234636, WDR45, ENSG00000288053, MAGEH1, MIR4536-2, MIR4536-1, MIR223HG, TAF1,
RLIM, UPRT, ATP7A, ENSG00000248503, MORF4L2, ENSG00000231154, XIAP, SLC25A14, RAP2C, RAP2C-AS1, MRPL20, WRAP73, LRRC47, Z98884.1, ENO1, ENO1-AS1, LZIC, NMNAT1, AL357140.2, AGTRAP, VPS13D, RNU1-1, AL137802.2, RNU1-2, UBXN10,
DDOST, AL031005.2, GALE, ENSG00000284657, AL020996.3, SLC9A1, AC114489.1, TFAP2E-AS1, ZMPSTE24, ENSG00000259943, ZFP69, NFYC, ENSG00000272145, AKR1A1, EPS15-AS1, MIR4422HG, LOC101926907, ENSG00000290013, FGGY, HSD52, ITGB3BP, EFCAB7, MIER1, MTF2, GCLM,
SLC35A3, AC118553.1, ENSG00000283761, TRMT13, SASS6, RTCA, ENSG00000224616, SORT1, AL450468.2, CD53, DCLRE1B, AP4B1, WDR3, GDAP2, RNVU1-2A, RNVU1-14, AC245014.3, RNVU1-21, MIR5087, TARS2, CDC42SE1, UBAP2L, LTAP1, ADAR, ARHGEF2,
SLC25A44, METTL25B, ISG20L2, MRPL24, ENSG00000290105, COPA, NCSTN, USF1, ENSG00000289121, DEDD, FCGR2A, NUF2, RGS5, LOC127814295, PIGC, DARS2, CENPL, RABGAP1L, ENSG00000236021, TOR1AIP1, AL353708.3, DHX9, ENSG00000287808, NCF2, EDEM3,
AL136987.1, ATP2B4, PPP1R15B, ENSG00000288934, RNA5SP75, ELK4, G0S2, C1orf74, RRP15, BROX, AIDA, SDE2, ENSG00000289341, JMJD4, SNAP47, IBA57, IBA57-DT, TRIM11, AL139288.1, TTC13, ARV1, ARID4B, GGPS1, TBCE, COX20,
BX323046.2, TFB2M, CNST, ZNF669, WDR37, PRKCQ-AS1, USP6NL, PROSER2-AS1, CDC123, NUDT5, MASTL, YME1L1, ACBD5, AL160291.1, MTPAP, CREM, AL392046.1, ENSG00000223910, DDIT4-AS1, POLR3A, RNU1-19P, IFIT3, CPEB3, MARCHF5, HHEX,
FRA10AC1, PAWRP1, TM9SF3, FRAT1, LDB1, BORCS7, ENSG00000270316, AL358790.1, WDR11, WDR11-DT, AL592071.1, IFITM3, AC136475.5, CTR9, METTL15, ENSG00000289526, ACCS, NR1H3, SLC39A13-AS1, AC090559.2, KBTBD4, NDUFS3, SLC43A3, TUT1, ENSG00000255508,
B3GAT3, UBXN1, MARK2, FKBP2, LOC114841035, PRDX5, TRMT112, RASGRP2, EHD1, VPS51, TIGD3, SLC25A45, ENSG00000289259, SF3B2, RCE1, IGHMBP2, MRPL21, ARRB1, THAP12, GVQW3, LRRC32, INTS4, DLG2, TMEM126B, EED,
ENSG00000288809, CTSC, LOC101929174, TAF1D, BKGD, ENSG00000284057, PANX1, CD3D, AP001267.4, RPS25, TRAPPC4, ENSG00000283704, ENSG00000289124, FOXRED1, SRPRA, PRDM10, PRDM10-DT, NINJ2, NINJ2-AS1, RAD52, ERC1, AC004803.1, TNFRSF1A, ING4, AC125494.1,
PTPN6, EMG1, PHB2, ENSG00000290146, C3AR1, CD69, ETV6, RECQL, GOLT1B, ENSG00000250166, KLHL42, MANSC4, AC009511.2, CAPRIN2, LINC00941, AC010198.1, ENSG00000289229, PCED1B-AS1, SENP1, PFKM, PRKAG1, DHH-AS1, TUBA1C, ENSG00000258101, BIN2,
TNS2, AAAS, MIR3198-2, GTSF1, PA2G4, MYL6B, AC026120.3, CRADD, ELK3, APPL2, AC078874.1, TCP11L2, SELPLG, DAO, SH2B3, ATXN2, ATXN2-AS, RPL6, MAP1LC3B2, MLEC, ORAI1, SETD1B, LINC01089, PARP4, MTIF3,
ENSG00000289827, HSPH1, MRPS31, RNU2-6P, PHF11, AL355075.3, TRAV22, LRP10, NRL, DCAF11, G2E3, SRP54, ENSG00000258704, SOCS4, WDHD1, ESR2, AL161756.1, ENSG00000258623, DCAF5, COX16, MIDEAS, MIDEAS-AS1, NEK9, AL049780.2, PSMC1,
LYSET, MOAP1, ENSG00000259066, DICER1, MIR3173, ENSG00000279140, MEIS2, FSIP1, LOC105370941, TRIM69, BLOC1S6, ENSG00000260170, GALK2, COPS2, ENSG00000259467, GABPB1, ENSG00000244879, GABPB1-IT1, PIGB, PIGBOS1, LINC01413, POLR2M, SNX1, CIAO2A, AC100830.3,
DPP8, SLC24A1, INTS14, CALML4, ARIH1, ENSG00000261423, CSK, MIR4513, HMG20A, IDH3A, ENSG00000277782, RPS17, ENSG00000278013, ENSG00000284803, AP3B2, TM6SF1, AP3S2, ZNF710, BLM, CRTC3-AS1, AC106028.2, AC106028.4, CHD2, MIR3175, MPG,
MAPK8IP3, ZNF598, ENSG00000215154, LOC652276, KCTD5, ENSG00000279901, LOC101929566, TFAP4, HMOX2, NMRAL1, METTL9, PRKCB, ZKSCAN2, ZKSCAN2-DT, SH2B1, AC133550.3, MAZ, AC009133.4, TBX6, ZNF48, ADCY7, ENSG00000261092, LOC388282, CIAO2B, CES2,
IST1, LINC01227, CMIP, AC099524.1, TAF1C, GSE1, KLHDC4, ENSG00000260498, CBFA2T3, ACSF3, ZNF276, VPS53, RILP, OVCA2, AC090617.10, PFN1, ZBTB4, ENSG00000181222, WRAP53, ENSG00000288748, ENSG00000288929, SCO1, ADPRM, USP22, POLDIP2,
VMA12, ENSG00000258924, SUPT6H, SDF2, H2BN1, CCL2, LOC100287808, PCGF2, CWC25, MIR4727, CCR7, IFI35, G6PC3, ITGA2B, HEXIM1, AC142472.1, GOSR2, ENSG00000261886, ENSG00000262633, ENSG00000262879, TBKBP1, NME1-NME2, NME1, TRIM25, AC015912.3,
TSPOAP1, USP32, LIMD2, MILR1, DDX5, CEP95, SLC16A6, ARSG, RPL38, NT5C, ENSG00000279035, MIF4GD, MIF4GD-DT, SLC25A19, ENSG00000265342, WBP2, LOC112268198, SLC26A11, SGSH, ENSG00000185168, ASPSCR1, TGIF1, MPPE1, AP001269.4, RMP24,
ENSG00000278986, ELP2, SLC39A6, ENSG00000288917, ARK2N, POLI, ENSG00000277324, ATP8B1-AS1, SBNO2, MIDN, AC012615.1, ADAT3, SCAMP4, SLC39A3, ENSG00000267001, ENSG00000288906, GNA15-DT, LRG1, ENSG00000267385, TIPE1, RPL36, VAV1, ZNF557, MBD3L3, FBXL12,
UBL5, SLC44A2, LYL1, RFX1, AC022098.4, TPM4, FAM32A, SLC35E1, LOC105372295, NR2F6, NIBAN3, FCHO1, ARRDC2, TSSK6, NDUFA13, ENSG00000258674, ZNF101, ERVE-5, ENSG00000288731, ENSG00000289246, RBM42, COX6B1, RASGRP4, MAP4K1, EIF3K,
RINL, MIR4530, SUPT5H, SNRPA, ACTMAP, TGFB1, AC243960.3, ENSG00000289298, LYPD4, ZNF221, ZNF224, ZNF226, AC138470.2, ZNF227, CARD8, CARD8-AS1, AC011450.1, NR1H2, LRRC4B, KLK10, ENSG00000268957, ZNF841, ZNF816, ZNF816-ZNF321P, ZNF160,
HMGN1P32, RPS9, AC245052.1, LILRA2, AC010327.5, AC010327.7, PPP6R1, ZNF579, ZNF865, ZNF581, U2AF2, ZNF787, ZNF460, ZNF460-AS1, ZNF837, ENSG00000267858, MZF1, RPL23AP79, RPS7, LOC124907726, RSAD2, CMPK2, LDAH, TMEM214, SNX17,
PPM1G, ZNF512, ENSG00000259080, SLC30A6, SLC30A6-DT, ENSG00000228262, GALM, PRKCE, ACYP2, ENSG00000289065, MTIF2, PPP4R3B-DT, PPP4R3B, SLC1A4, LOC105369167, PPP3R1, AC017083.1, CCT7, MRPL53, KANSL3, COX5B, UNC50, COA5, TSGA10, LIPT1,
ENSG00000273155, RNF149, MIR5696, MAP4K4, ENSG00000277527, SFT2D3, NR4A2, MARCHF7, AC009961.1, TTC21B, SCN9A, RBM45, ITGA4, CAVIN2, ENSG00000233766, RNU6-169P, SGO2, MTND5P25, PLEKHM3, CTDSP1, AC021016.3, CHPF, TMEM198, STK11IP, MRPL44,
ENSG00000230385, COPS7B, AC112721.2, UBE2F, UBE2F-SCLY, MTERF4, ENSG00000289253, ZCCHC3, PSMF1, AL110114.1, SDCBP2, CPXM1, MKKS, CDK5RAP1, ENSG00000288878, ROMO1, NFS1, SCAND1, AL035420.1, NORAD, AAR2, RAB5IF, SNHG11, STK4, STK4-DT,
ENSG00000233352, PIGT, STAU1, SNAI1, ENSG00000231265, LINC01270, ADNP, ZFP64, CABLES2, FNDC11, ARFRP1, ZGPAT, ENSG00000273154, TPD52L2, ENSG00000268858, MIR647, MIR1914, ZNF512B, SAMD10, SAMSN1, LOC105372738, ATP5PF, GABPA, IFNAR1, ENSG00000289238,
CLDN14-AS1, ENSG00000289221, ENSG00000223741, BRWD1, ENSG00000255568, PDXK, ITGB2, MCM3AP, YBEY, LINC00528, HIRA, MRPL40, TRMT2A, RANBP1, SNRPD3, GUCD1, GGT1, Z99774.1, MIATNB, ENSG00000275942, ENSG00000276991, PRR14L, ENSG00000288777, TXN2, NCF4,
RAC2, TOMM22, ENSG00000228274, GRAP2, SNU13, C22orf46P, PARVB, TRABD, ITPR1, BHLHE40-AS1, EDEM1, LOC105376944, GHRL, RPL32, CHCHD4, TMEM43, RNU6-454P, KAT2B, UBE2E1, ENSG00000223791, RPL15, NKIRAS1, CSRNP1, AC092053.2, SLC25A38,
AC104850.2, ZNF501, CCRL2, CCR5AS, USP4, AC096920.1, CISH, MAPKAPK3, RNA5SP132, RPL29, DCP1A, IL17RD, ENSG00000174840, AC092418.2, PROS1, NSUN3, DHFR2, ZNF148, ENSG00000289324, RUVBL1, RAB7A, ISY1, ISY1-RAB43, ENSG00000288996, MSL2,
ATR, U2SURP, U2SURP-AS1, ENSG00000244541, P2RY1, ENSG00000290079, DHX36, SLC33A1, ENSG00000284952, LOC105374174, LINC00881, SKIL, TNIK, ENSG00000279673, ZMAT3, EIF2B5, ENSG00000272721, POLR2H, MAGEF1, LOC107986163, ENSG00000231770, LSG1, RNF4, SH3BP2, MRFAP1L1,
BOD1L1, MIR5091, TMEM156, SMIM14, SMIM14-DT, STAP1, RCHY1, THAP6, SDAD1, CCNI, ENSG00000289496, MRPL1, SEC31A, HELQ, MRPS18C, WDFY3, WDFY3-AS2, DNAJB14, ELOVL6, ENSG00000145391, USP38, USP38-DT, TRIM2, ENSG00000288637, IRF2,
IRF2-DT, AC099343.4, MIR3945HG, SNX25, CFAP97, ENSG00000248925, PDCD6, PDCD6-AHRR, EXOC3, ENSG00000221990, CLPTM1L, DAP, DAP-DT, GOLPH3, ENSG00000272086, TARS1, ENSG00000249572, IL7R, NUP155, KIF2A, ENSG00000288643, ENSG00000248884, BTF3, ENSG00000272525, HEXB,
ENC1, S100Z, AGGF1, ENSG00000285000, SCAMP1, SCAMP1-AS1, XRCC4, TMEM167A, CCNH, ENSG00000285190, MEF2C-AS1, SLF1, KIAA0825, AC025766.1, SLC25A46, WDR36, AC008572.1, TMED7, TMED7-TICAM2, ATG12, AP3S1, COMMD10, ENSG00000271918, LINC02863, ZCCHC10,
ENSG00000287054, SAR1B, STING1, PCYOX1L, ENSG00000253618, CNOT8, FAXDC2, IL12B, ENSG00000249738, RARS1, LCP2, RNF44, DBN1, DOK3, AC008443.9, RACK1, SNORD95, EXOC2, ENSG00000271727, SLC35B3, ENSG00000285219, PAK1IP1, C6orf52, NEDD9, NUP153,
ENSG00000272269, DEK, H4C3, ENSG00000291338, H4C9, ENSG00000290032, ENSG00000226314, ZKSCAN4, ZKSCAN3, ZNF311, PRR3, GNL1, MRPS18B, PPP1R10, MDC1, TUBB, SFTA2, ENSG00000233529, DDX39B, DDX39B-AS1, SNORD84, LST1, AIF1, CSNK2B, GPANK1,
ENSG00000263020, VWA7, PBX2, GPSM3, VPS52, RPS18, RGL2, ENSG00000289100, ZNF76, DEF6, ZFAND3-DT, TFEB, TOMM6, BYSL, MED20, ENSG00000288721, CNPY3, ENSG00000287825, ENSG00000231881, SLC29A1, EFHC1, KIAA1586, ZNF451, TBX18, ZNF292,
LOC124901355, RNGTT, ENSG00000280277, ENSG00000289931, MDN1, PRDM1, TRAF3IP2, AL355881.1, LOC124901407, PEX3, ADAT2, RNA5SP221, STXBP5, IPCEF1, ARID1B, TMEM181, WTAP, ERMARD, DYNLT2, NUDT1, MRM2, ENSG00000286192, CCZ1, EIF2AK1, ZDHHC4,
Metazoa_SRP, IGF2BP3, SNX10, ENSG00000196295, LSM5, AVL9, VPS41, POLM, FASTKD4, CHCHD2, CCL24, STYXL1, MDH2, ZP3, PTPN12, DMTF1, DMTF1-AS1, ASNS, ARPC1B, PPP1R35, PPP1R35-AS1, MUC12-AS1, TRIM56, CCDC71L, ENSG00000243193,
GPR85, TES, ENSG00000279086, ZC3HC1, MRPS33, TPK1, PDIA4, NOS3, NOM1, CTSB, NAT1, POLR3D, CHILL1, ELP3, GSR, PPP2CB, MAK16, ERLIN2, LOC102723701, RPS20, SNORD54, ENSG00000253603, RRS1, RRS1-DT, ENSG00000253394,
DPY19L4, LOC101927245, AZIN1, ENSG00000289653, ENSG00000253320, EBAG9, EBAG9UORF, SACK1A, LOC105375743, PVT1, MIR1207, GLI4, ZNF623, ENSG00000181135, COMMD5, DOCK8-AS1, CHMP5, BAG1, ENSG00000279489, STOML2, CREB3, TLN1, MIR6853, KIF27, ENSG00000289123,
MIR1302-8, HEMGN, GNG10, SUSD1, PTBP3, WDR31, FBXW2, B3GALT9, PHF19, GAPVD1, ZBTB34, CDK9, CIZ1, TRUB2, COQ4, ZER1, FUBP3, NUP214, FAM78A, AGPAT2, SNHG7, EXD3, NOXA1, MT-ND4, MT-TR,
MT-ND4L, MT-TH, RNU5F-7P, Y_RNA, TAB3, DDX3X, WAS, BTK, RPL36A, RPL36A-HNRNPH2, RPL39, LOC107985694, MMGT1, SLC9A6, ENSG00000232725, SSU72, SSU72-AS1, CDK11B, FO704657.1, GNB1, MORN1, RER1, TNFRSF14, ENSG00000238164, ARHGEF16,
C1orf174, LINC01134, KCNAB2, PLEKHG5, NOL9, TAS1R1, KLHL21, VAMP3, SLC2A5, TMEM201, PIK3CD, PIK3CD-AS1, ENSG00000215785, UBIAD1, DDI2, ZBTB17, BX284668.6, ENSG00000290122, RCC2, ENSG00000290096, CAPZB, TMCO4, ENSG00000226664, MUL1, ECE1,
RAP1GAP, USP48, LINC00339, LINC01635, ENSG00000289694, KDM1A, TEX46, LUZP1, ENSG00000289014, RPL11, CNR2, PNRC2, SRSF10, MIR4425, RSRP1, AL031432.3, ZNF593, C1orf232, HMGN2, RPS6KA1, GPN2, FGR, RPA2, EYA3, ENSG00000289576,
PTAFR, AL353622.2, YTHDF2, ENSG00000289291, MATN1-AS1, LAPTM5, TMEM39B, AL445248.1, CCDC28B, AL109945.1, RBBP4, TSLIG1, TMEM35B, ENSG00000284773, AL139286.2, TRAPPC3, THRAP3, STK40, CSF3R, YRDC, C1orf122, MTF1, SMAP2, C1orf50, ENSG00000283580,
ZNF691, ZNF691-DT, DMAP1, RNU5E-6P, EIF2B3, UROD, LINC01144, PRDX1, TMEM69, NSUN4, EFCAB14, FOXD2, ENSG00000230585, LINC01562, BTF3L4, ENSG00000230138, GLIS1, YIPF1, TCEANC2, TMEM59, MIR4781, TTC22, ENSG00000284686, TACSTD2, ENSG00000237352,
KANK4, USP1, LINC01359, IL23R, SERBP1, CRYZ, TYW3, ENSG00000233099, USP33, FUBP1, ENSG00000213561, AL138799.2, SPATA1, GNG5, PKN2, PKN2-AS1, GTF2B, GBP4, AC099063.4, GFI1, EVI5, RN7SL692P, TMED5, CCDC18, FNBP1L,
BCAR3, MIR760, AL049796.1, FRRS1, SLC71A1, ENSG00000288826, EXTL2, SLC30A7, ENSG00000225938, PRMT6, MIR7852, VAV3, VAV3-AS1, EEIG2, TAF13, GNAI3, ENSG00000290117, AMPD2, LAMTOR5, LAMTOR5-AS1, KCNA2, ENSG00000232791, CHI3L2, DENND2D, DDX20,
LOC101928718, PHTF1, PTPN22, NRAS, ENSG00000233730, CD58, IGSF3, CD101, TTF2, CD101-AS1, MAN1A2, ENSG00000203855, PHGDH, ZNF697, RNVU1-15, RNVU1-31, TXNIP, NBPF12, RNVU1-8, CHD1L, RNVU1-7, RNVU1-27, SF3B4, ANP32E, RNU2-17P,
APH1A, C1orf54, PRPF3, ADAMTSL4, MIR4257, CTSS, MLLT11, GABPB2, RFX5, RFX5-AS1, PSMB4, S100A11, IVL, LORICRIN, CHTOP, ENSG00000271853, AL162258.2, CRTC2, AL358472.3, IL6R-AS1, KCNN3, PYGO2, ENSG00000271380, MUC1, ASH1L,
MSTO1, ARHGEF2-AS2, TMEM79, SMG5, TSACC, AL365181.3, NES, FCRL5, CD1D, IFI16, AIM2, TAGLN2, PEA15, SLAMF6, SLAMF7, ARHGAP30, PFDN2, NIT1, NDUFS2, ENSG00000289141, FCRLA, ALDH9A1, ENSG00000215838, LOC112268276, AL596087.3,
POGK, SELL, FIRRM, METTL18, SCYL3, ENSG00000288139, VAMP4, RABGAP1L-DT, AL008626.1, FAM20B, ENSG00000232750, TOR3A, AXDND1, ENSG00000230124, ENSG00000270711, STX6, RNASEL, LINC01686, LAMC1, ENSG00000289099, ENSG00000289581, NIBAN1, TPR, ODR4, LOC107985241,
RO60, UCHL5, DENND1B, LOC124904478, PTPRC, TIMM17A, KLHL12, ADORA1, BTG2, BTG2-DT, LAX1, MDM4, DSTYK, RAB29, IKBKE-AS1, AC244034.2, FCMR, FCAMR, TRAF3IP3, HHAT, RCOR3, LINC00467, ENSG00000287033, PPP2R5A, PACC1,
ATF3, LYPLAL1, RAB3GAP2, DUSP10, LOC105372984, FBXO28, ENSG00000289962, PYCR2, ENSG00000255835, ENSG00000270598, ENSG00000223282, ITPKB-IT1, ITPKB, LOC124904530, COQ8A, CDC42BPA, ARF1, GUK1, GNPAT, FSAF1, ENSG00000229228, DISC1, KCNK1, COA6, COA6-AS1,
AL160408.2, IRF2BP2, AL160408.3, ENSG00000289377, LNCATV, ENSG00000258082, AL732292.2, B3GALNT2, ERO1B, LGALS8, LGALS8-AS1, BECN2, SDCCAG8, CEP170, ZNF670-ZNF695, ZNF670, ENSG00000286747, ENSG00000227671, ENSG00000290683, NLRP3, LARP4B, ADARB2, ENSG00000234170, LOC105376350, PFKP,
PITRM1-AS1, AL513303.1, RNU6-163P, LINC02649, LINC02642, CELF2, ENSG00000230322, USP6NL-AS1, ENSG00000289920, UPF2, DHTKD1, RN7SL198P, CAMK1D, PRPF18, FAM107B, LOC105376429, MEIG1, RPP38, RPP38-DT, VIM, NSUN6, ARL5B, ENSG00000279631, COMMD3, COMMD3-BMI1,
AL158211.2, AL158211.4, LOC124902392, ARHGAP21, ABI1, LINC02652, MAP3K8, ENSG00000289874, LOC105376478, ENSG00000289898, LOC105376479, AL359546.1, ZEB1, ZEB1-AS1, ENSG00000237797, ITGB1, ITGB1-DT, NRP1, RNU7-77P, BMS1, CSGALNACT2, CSGALNACT2-DT, ZNF487, AL450326.3, AC068898.1,
WDFY4, AC069547.2, ENSG00000226200, ASAH2B, AL589794.2, CSTF2T, UBE2D1, ADO, EGR2, TATDN1P1, JMJD1C, HNRNPH3, PBLD, CCAR1, DDX50, VPS26A, TACR2, MIR7152, ENSG00000289592, ASCC1, ANAPC16, DNAJB12, ENSG00000231471, P4HA1, NUDT13,
DNAJC9, DNAJC9-AS1, SYNPO2L, BMS1P4-AGAP5, GLUD1P3, BMS1P4, ENSG00000290737, SEC24C, LOC124902453, DUSP13B, ZCCHC24, SH2D4B, SHLD2, GLUD1, ATAD1, CFL1P1, STAMBPL1, ENSG00000280560, KIF11, NOC3L, TCTN3, AL365273.1, BLNK, SLC25A28, HIF1AN,
KAZALD1, KAZALD1-DT, NOLC1, RNU6-1231P, NT5C2, PDCD11, ATP5MK, MIR4482, XPNPEP1, DUSP5, AL136368.1, ACSL5, ZDHHC6, VTI1A, CASP7, BAG3, MCMBP, C10orf88, HMX3, ABRAXAS2, PTPRE, MTG1, BET1L, RIC8A, ENSG00000289568,
IFITM1, PKP3, RN7SL838P, IRF7, DEAF1, TMEM80, CTSD, TNNI2, LSP1, CD81, OSBPL5, TRIM21, ENSG00000291144, OR52A1, TRIM6, TRIM6-TRIM34, TRIM34, TRIM5, TRIM22, CAVIN3, SMPD1, ARFIP2, TIMM10B, ENSG00000283977, TAF10,
ENSG00000291143, SYT9-AS1, LOC101928008, ZBED5, ZBED5-AS1, CYP2R1, CALCB, RPS13, SAAL1, ENSG00000255254, SAA1, SPTY2D1, DNAJC24, DCDC1, AL078612.1, EIF3M, HIPK3, CD59, EHF, AC090692.1, ENSG00000241228, AMBRA1, ZNF408, ARHGAP1, ACP2,
AGBL2, LPXN, FAM111A, FAM111A-DT, LOC100422399, MPEG1, AP002358.1, LINC02739, ENSG00000255139, AP000640.1, MS4A7, MS4A14, SLC15A3, CYB561A3, TMEM138, TMEM216, FADS2, FADS1, FTH1, ENSG00000279491, AP001363.2, AHNAK, INTS5, LBHD1, UQCC3,
TTC9C, HNRNPUL2, HNRNPUL2-BSCL2, PLAAT3, TRPT1, NUDT22, DNAJC4, ESRRA, CCDC88B, LOC102723878, CDCA5, ZFPL1, CAPN1, CAPN1-AS1, ENSG00000289883, MALAT1, ZNRD2, ENSG00000260233, EHBP1L1, ENSG00000289339, SIPA1, KAT5, CFL1, MUS81, DRAP1,
C11orf68, AP006287.2, ANKRD13D, POLD4, AP003419.2, PPP1CA, TBC1D10C, CORO1B, GSTP1, UNC93B1, ALDH3B1, C11orf24, LOC105369363, ENSG00000260877, ENSG00000255606, IL18BP, ARAP1, FCHSD2, AP002761.2, P2RY6, FAM168A, LOC100421622, RPS3, SNORD15A, SERPINH1,
LINC02757, NDUFC2, NDUFC2-KCTD14, ENSG00000288538, HIKESHI, CHORDC1, ENSG00000280367, SMCO4, FAM76B, CEP57, ARHGAP42, ARHGAP42-AS1, BIRC3, TMEM123, TMEM123-DT, DYNC2H1, CASP4, SLC35F2, RAB39A, CUL5, AP003307.1, NPAT, ATM, ENSG00000270423, ENSG00000289465,
ZC3H12C, ENSG00000290078, POU2AF1, LOC100132078, AP002008.1, TIMM8B, SDHD, ENSG00000255292, RBM7, C11orf71, ENSG00000255663, AP000757.2, IL10RA, JAML, MPZL3, UBE4A, DDX6, AP004609.3, HMBS, C2CD2L, NLRX1, TRPC6P5, GRAMD1B, MSANTD2, MSANTD2-AS1,
FLI1, SENCR, AP002856.3, KDM5A, CCDC77, CRACR2A, ENSG00000283138, ENSG00000242444, LTBR, TAPBPL, CD27-AS1, NCAPD2, MRPL51, LPAR5, U47924.1, LOC100419928, AICDA, M6PR, AC006581.1, CLECL1P, CLEC7A, KLRK1-AS1, STYK1, RNU7-60P, LOC101929053,
MANSC1, BORCS5, LOH12CR2, ENSG00000256346, ATF7IP, ENSG00000244573, ENSG00000290040, PYROXD1, C2CD5, RN7SL38P, BCAT1, ENSG00000255921, IRAG2, TM7SF3, SINHCAF, FLJ13224, ENSG00000276058, ENSG00000252204, YARS2, AC087588.3, ALG10, ALG10B, AC079684.1, PUS7L, IRAK4,
ARID2, SLC38A1, AC025031.4, AMIGO2, PCED1B, AC008083.3, HDAC7, RND1, ARF3, ENSG00000272822, TUBA1A, MCRS1, PRPF40B, FMNL3, TMBIM6, NCKAP5L, BCDIN3D-AS1, AQP6, SMARCD1, LARP4, ATF1, TFCP2, DAZAP2, ACVRL1, ATG101,
ENSG00000241146, SPRYD3, ITGB7, MYG1, MYG1-AS1, HOXC9, GPR84, TESPA1, OR10AE3P, CD63, CD63-AS1, AC025162.2, DGKA, RPS26, AC034102.3, SMARCC2, AC073896.4, COQ10A, CS, ENSG00000257303, BAZ2A, STAT6, R3HDM2, R3HDM2-DT, ARHGAP9,
TSPAN31, ENSG00000257953, CTDSP2, LINC03235, LOC101927608, LRIG3, SLC16A7, MON2, MIRLET7I, LINC01465, MIRLET7IHG, AC048341.2, ENSG00000255700, RNA5SP362, RAP1B, ENSG00000289173, NUP107, LOC100507250, MDM2, ENSG00000257336, CNOT2, PRANCR, ENSG00000258168, TSPAN8, RAB21,
KRR1, PHLDA1, ENSG00000257839, BBS10, LINC02458, AC010201.3, ENSG00000139323, POC1B-GALNT4, LINC02392, LINC01619, LINC02391, ENSG00000205056, LOC105369908, ENSG00000257512, SOCS2, SOCS2-AS1, PLXNC1, AC073655.3, AC073655.2, MIR5700, AC007513.1, LINC02453, TMPO, TMPO-AS1, IKBIP,
ACTR6, ENSG00000257489, GOLGA2P5, DRAM1, RPL9P24, IGF1, HSP90B1, TTC41P, MIR3652, CHST11, ENSG00000289557, ALDH1L2, WASHC4, C12orf75-AS1, C12orf75, POLR3B, RPL30P12, PRDM4-AS1, MIR4496, USP30, LINC01486, KCTD10, UBE3B, GIT2, C12orf76
